Organism: Danio rerio
Source: Alliance of Genome Resources disease annotations
Evidence codes: IEA electronic annotation

Associated genes (1):
- lrp12 (low density lipoprotein receptor-related protein 12): implicated via orthology, IEA based on LRP12 (Hsa)

Disease: amyotrophic lateral sclerosis type 28
An amyotrophic lateral sclerosis that is characterized by adult onset of slowly progressive limb muscle weakness and atrophy resulting in gait difficulties, loss of ambulation, and distal upper limb weakness and that has material basis in a heterozygous trinucleotide repeat expansion (CGG) in the 5-prime untranslated region of the LRP12 gene on chromosome 8q22.
Identifier: DOID:0081382
Synonyms: ALS28; amyotrophic lateral sclerosis 28
Parent terms: is a autosomal dominant disease; is a amyotrophic lateral sclerosis
